Organism: Mus musculus
Source: Gene Ontology annotations
Aspect: molecular function
Evidence codes: IBA biological aspect of ancestor; IDA direct assay; IEA electronic annotation; IMP mutant phenotype; ISO sequence orthology

Genes annotated directly (2):
- Il23r: enables, IBA
- Prlr: enables, IMP PMID:11706048; IDA (occurs in liver) PMID:6303755; IBA; ISO; 1 more

GO term: prolactin receptor activity
Combining with prolactin and transmitting the signal from one side of the membrane to the other to initiate a change in cell activity.
Identifier: GO:0004925
Parent terms: is a cytokine receptor activity
